# sacral dorsal root ganglion TRPV1 neuron, peripheral nervous system

Organism: Homo sapiens
Source: Human Reference Atlas ASCT+B tables
Organ: peripheral nervous system
References: Chang (2018) http://dx.doi.org/10.1007/s12264-017-0132-3; Http://dx.doi.org/10.1007/s12264-017-0132-3; Rostock (2018) https://doi.org/10.1016/j.neuroscience.2017.11.047; https://doi.org/10.1016/j.neuroscience.2017.11.047; Li (2018) https://doi.org/10.1523/JNEUROSCI.0899-17.2017

Protein markers (1):
TRPV1

Located in: Sacral dorsal root ganglion
